Gene set: euchromatin
Species: Homo sapiens
Database: Harmonizome dataset COMPARTMENTS Curated Protein Localization Evidence Scores
Description: A dispersed and relatively uncompacted form of chromatin. (Gene Ontology, GO_0000791)
Set type: cellular component
Association: protein-cellular component associations by integrating evidence from manual literature curation
Measurement: association by literature curation

Genes (27):
- UHRF1 (ubiquitin like with PHD and ring finger domains 1)
- DNMT3A (DNA methyltransferase 3 alpha)
- RBMX (RNA binding motif protein X-linked)
- CBX3 (chromobox 3)
- SIRT1 (sirtuin 1)
- RBMXL1 (RBMX like 1)
- RUVBL2 (RuvB like AAA ATPase 2)
- NSMF (NMDA receptor synaptonuclear signaling and neuronal migration factor)
- H1-3 (H1.3 linker histone, cluster member)
- H1-0 (H1.0 linker histone)
- NR1H4 (nuclear receptor subfamily 1 group H member 4)
- TBP (TATA-box binding protein)
- CREB1 (cAMP responsive element binding protein 1)
- ANKRD2 (ankyrin repeat domain 2)
- H2AZ1 (H2A.Z variant histone 1)
- JUN (Jun proto-oncogene, AP-1 transcription factor subunit)
- H1-1 (H1.1 linker histone, cluster member)
- H1-2 (H1.2 linker histone, cluster member)
- H3-5 (H3.5 histone)
- ALKBH1 (alkB homolog 1, histone H2A dioxygenase)
- CBX2 (chromobox 2)
- PRDX1 (peroxiredoxin 1)
- TRIM28 (tripartite motif containing 28)
- TRIM24 (tripartite motif containing 24)
- RNF2 (ring finger protein 2)
- RRP1B (ribosomal RNA processing 1B)
- SMARCA4 (SWI/SNF related BAF chromatin remodeling complex subunit ATPase 4)
